CLODRONIC ACID
Homo sapiens, Harmonizome dataset DGIdb Drug Targets 2026

Link: https://dgidb.org/results?searchType=drug&searchTerms=CLODRONIC ACID
Set type: drug
Association: protein-drug associations by data aggregation and curation
Measurement: association by data aggregation

Genes (7):
SLC17A9 SLC25A6 SLC25A4 SLC25A5 IL1B PIN1 VDR
